Organism: Mus musculus
Source: miEAA, GO Annotations indirect mature

microRNAs (11):
mmu-miR-204-5p, mmu-miR-96-3p, mmu-miR-34b-5p, mmu-miR-190a-5p, mmu-miR-9-5p, mmu-miR-15a-5p, mmu-miR-24-3p, mmu-miR-344d-3p, mmu-miR-344e-3p, mmu-miR-223-3p, mmu-miR-410-3p

microRNA set: positive regulation of dendritic spine maintenance (GO:1902952)
